Organism: Drosophila melanogaster
Source: ChIP-Atlas target genes
Method: ChIP-seq peaks within 5 kb of the transcription start site, averaged over public experiments; at most 1,000 genes are listed

Genes ranked by mean peak score (1000):
Ir20a, mago, Tmtc3, Hsp70Bb, Hsp70Bbb, Hsp70Bc, CG44666, CG43711, CG43710, CG43709, Hsp70Ba, CG5608, CG31798, CG17549, CG17544, nemy, Ccp84Aa, ORY, CG6465, MCU, cib, brn, Xpac, Cmtr1, CG15375,
Gnf1, Cdep, Tmhs, TM4SF, CG4882, CG14082, RNASEK, Tsp42Ee, Tsp42Ed, Dlg5, CG4970, CG14930, CG14929, Unc-115a, CG4020, Act5C, ro, T48, CG5500, CG12236, l(3)mbn, CG13023, CG11905, Crys, CG16964,
ec, kl-5, Gnpat, CG5112, CG33494, Abd-B, CG5966, GLS, tau, RpS10a, scrib, DIP-iota, CG34345, CG8927, Cnep1r1, CG15561, CG12054, ATPsynC, smid, SMSr, Gss2, Gss1, Reg-2, CG13893, SK,
Myo31DF, CG7384, CG6094, grh, CG32512, isoQC, cpo, Rim, CG5969, CG32428, inaD, RpL23, CG13531, dmpd, Ccs, qjt, UQCR-Q, SecCl, CG34250, CG13733, Rab26, Pc, Men-b, CG6051, Abl,
GstS1, CG30456, mthl4, EDTP, CG18467, lms, Obp57e, Obp57d, Cpr57A, CG30148, CG13430, BORCS7, CG34253, beta-PheRS, Ir10a, Lac, l(2)09851, CG34200, CG9616, CG43291, Fer3, CG6908, CG18765, CG14717, Tlk,
Rala, mthl9, Ptpmeg, Atac3, Galphai, CG43439, CG32388, CkIIalpha-i3, CG13896, CG13895, bor, asun, Ent1, tun, CG8249, Liprin-gamma, CG11298, CG15564, CG15563, ush, CG6621, Adk3, Con, l(2)k09022, Rca1,
fl(2)d, CG6329, CG13339, mRpL27, Secp43, RpL27A, ND-B8, Gs1l, CG15439, CG12538, CG13323, Vha55, Snx3, Not10, Pcd, Naa40, Meltrin, Kul, CG34296, CG18731, ida, Ubi-p63E, Sc2, Gr63a, Galphaq,
Ccz1, CG45086, Lamtor4, CG8861, CG16749, CG12951, SNF4Agamma, RpS11, CG8858, aqz, IscU, CG8379, CG8369, NAT1, CG34028, Pngl, Act42A, oxt, obst-I, ecd, CG32302, CG13807, CG13806, FMRFa, Etf-QO,
Spf45, scaf, Cndp2, mRpL13, CG10602, CG4306, CG32196, Ir40a, Eaf, CG43267, CG42540, CG33777, CG1701, CG11357, side-II, Nubpl, Spn, CG32295, snRNP-U1-C, gukh, fuss, dnk, Smu1, Cyp309a2, Cyp309a1,
CG7509, CG32816, CG18808, CG4438, l(3)80Fg, pyd, Maf1, Diap1, CG5895, CG42717, CG42716, CG42538, CG7900, Tsp96F, SppL, CG6479, CG13727, l(3)psg2, Mip, CG7692, CG9018, ACXD, p23, nmdyn-D7, Nepl12,
Dhc1, Hsp60D, Hacd2, CG11964, Uba1, Gyf, CG43338, CG43980, CG32445, CG32444, Atox1, p, bel, CG8032, Dap160, pths, CG7910, bug, bdg, Diap2, Wdr62, CG43658, TER94, Sap-r, Cyp4c3,
eIF4G2, Gr58c, CG9304, CG34355, CG34029, CG33111, eEF1alpha1, ERp60, Wnt4, Lk6, Asator, Golgin84, CG5762, CG33340, CG33339, CG18528, CG17784, CG3651, cue, Psa, Plp, CG9380, bbg, Mpcp2, CG43246,
Srrm234, RpL23A, RabX5, CG7974, CG13930, PlexB, Vm32E, Ca-beta, RpL10, CkIIalpha, cno, Prosbeta2R2, Np, CG8172, CG1116, vlc, rdhB, Sar1, CG34393, cnc, RpL15, CG9171, CG7239, CG14005, CG11034,
l(2)k09913, Fib, CG43659, CG3085, Art7, CG17746, CG12078, wts, dj-1beta, cindr, Taf1, Ass, nac, mRpL1, Teh1, Sgt1, CG9626, alc, Hydr1, nej, hfp, pHCl-1, Tfb5, SelT, Rtnl1,
CG31917, csw, GEFmeso, trbd, dmt, alt, CG7655, CG31360, CG31251, CG31249, eIF1, RpL28, Larp4B, psq, nolo, eEF2, brat, THADA, Hers, CG1850, CG5674, Top2, PMCA, Hcf, CG10026,
Dph5, CSN6, CG6937, CG33107, His1:CG33813, His1:CG31617, Dop1R2, PolQ, CG6912, CG42788, Vml, VhaAC45, Gnptab, CG2924, Grp170, QIL1, CG31406, chn, RpS15, Lst, CG4927, tzn, Spc105R, CG3698, r-l,
mRpL47, dmrt93B, Svil, Rlb1, Ras85D, Kdm3, CG8176, frtz, Pp1-Y1, Pi3K68D, CG8112, twy, CG10907, CG41562, CG40813, Pgcl, CG2233, aus, CG12017, Zasp52, CG33465, robl37BC, RpL30, step, CG1416,
spdo, Obp56g, udd, Cul4, CG18545, CG31689, cDIP, Unc-76, CG4045, CG4025, CG16903, bun, Sox15, RpS23, CG8468, Sox102F, Snoo, P5cr-2, CG7231, CG5823, Sws1, Rad1, His2B:CG33868, His2A:CG33865, His2A:CG33862,
His2A:CG33850, His2A:CG33847, His2A:CG33844, His2A:CG33841, His2A:CG33838, His2A:CG33835, His2A:CG33832, His1:CG33864, His1:CG33852, His1:CG33849, His1:CG33846, His1:CG33843, His1:CG33840, His1:CG33837, His1:CG33807, His1:CG33804, His1:CG33801, CG33978, Arl4, ifc, grau, eIF4A, Cul1, CG9346, CG30291,
CG12159, st, CG42514, sktl, insc, Paip2, CG7381, CG7091, CG32457, beta3GalTII, bap, Gle1, CG8635, CG14947, sol, peng, dod, Cpr100A, CG15545, firl, PlexA, Mpv17, CG11076, ATPsynbeta, TTLL15,
CG14693, His4:CG33909, His4:CG33905, His4:CG33903, His4:CG33901, His4:CG33889, His4:CG33887, His4:CG33885, His4:CG33883, His4:CG31611, His3:CG33866, His3:CG33863, His3:CG33860, His3:CG33857, His3:CG33854, His3:CG33851, His3:CG33848, His3:CG33845, His3:CG33842, His3:CG33839, His3:CG33836, His3:CG33833, His3:CG33815, His3:CG33812, His3:CG33809,
His3:CG33806, His3:CG33803, His3:CG31613, His2B:CG33910, His2B:CG33902, PhKgamma, CG12567, z, tko, boi, stl, CycB, CG42713, His2B:CG17949, His2A:CG33829, His2A:CG33826, His2A:CG33823, His2A:CG33820, His2A:CG33817, His2A:CG33814, His2A:CG33808, His2A:CG31618, His1:CG33831, His1:CG33828, His1:CG33825,
His1:CG33822, His1:CG33819, His1:CG33816, His1:CG33810, lobo, Socs36E, CG5783, CG46308, CG42810, CG42809, CG42784, CG17681, CG15155, CG13653, dre4, Ste:CG33247, Ste:CG33245, Ste:CG33244, Ste:CG33243, Ste:CG33240, Ste:CG33239, Ste:CG33237, Reg-5, Orc4, Mapmodulin,
Elk, ETH, CG3611, CG15399, CG12849, pigs, ppan, Bdbt, sbb, unpg, pico, pan, RpS3A, Nup205, CG8026, CG45085, CARPB, twit, PH4alphaNE3, CG9988, CG31021, CG31019, CG31016, CG2246, CG14402,
CG10011, Sec13, RpS3, Rcc1, CG4408, Egfrap, CG33523, ATPsynCF6, Ste:CG33242, Ste:CG33241, Ste:CG33238, Ste:CG33236, nrm, Sin3A, Amph, Syx17, Mo25, TP53INP, CG15019, tant, Jon65Aiii, Jon65Aii, Jon65Ai, CG6592, lectin-22C,
Su(dx), CG42296, dco, Sox100B, His4:CG33881, His4:CG33879, His4:CG33877, His4:CG33869, His2B:CG33908, His2B:CG33906, His2B:CG33900, His2B:CG33888, His2B:CG33886, His2B:CG33884, His2B:CG33882, His2B:CG33880, His2B:CG33878, His2B:CG33870, ben, Ste12DOR, Lnk, CG5913, mRpL34, gw, Slip1,
Rho1, Dg, CG8414, CG46466, ZAP3, RhoU, Naxe, Map205, CG2972, Fa2h, Inos, shot, DJ-1alpha, plh, Snp, RpL38, CG13501, Grl58a, RabGGTa, Or69a, CG18659, swi2, rdgBbeta, CG32944, CG31528,
mtgo, CG31816, CG12592, att-ORFB, Vha16-1, Trap1, DPCoAC, CG5191, CG5180, CG15922, Bap170, Mbs, Or43a, mRpL55, cdi, CG6040, ATPsynD, Irk2, CG9747, CG15531, CG10177, CG10175, jumu, cass, Sgt,
BicD, Task6, Lkb1, CG9588, CG17528, CG14464, Fas1, Ccdc114, CG14893, RpL14, Nelf-E, CG6282, CG5989, CG40045, Tmem18, Dyb, DUBAI, CG30334, PAN3, CG32486, Itgbn, CG42238, CG15529, AdoR, CG31076,
CG31075, fal, Gbs-76A, scpr-C, sPLA2, RpL3, CG6693, CG6689, CG17726, CG13705, hoka, CG11123, Chd3, CG33062, COX7AL2, CG10874, EMC4, CG33170, CG33169, CG13239, BBS4, hd, Polr2F, Egfr, Cerk,
CG3984, CG34277, CG31542, CG30289, CG30288, CG14667, CG10494, 7B2, mld, REPTOR, CG13625, cta, His3:CG33830, His3:CG33827, His3:CG33824, His3:CG33821, His3:CG33818, vir-1, snu, Sid, Fam92, Trm1, CG5446, CG33346, eIF2D,
Slbp, Ptpmeg2, Pglym78, His2B:CG33876, His2B:CG33874, His2B:CG33872, CG42329, CG3358, CG14511, CG12426, CG11882, QC, PolE2, CG5592, CG32413, CG32409, ppk29, mgl, eEF5, RpL39, RpL12, CG13563, smg, en, CG5087,
l(2)41Ab, Yeti, CG34268, Ugt316A1, Sfxn2, CG33226, CG30287, CG30286, CG30283, Vps37B, CG2604, CG14664, kl-3, Yip1d1, Vha68-1, mTor, Tango5, CG15211, BTBD9, Atg8a, Hrs, Cwc25, CG9961, spir, Cul2,
tefu, Hsc70-4, Slmap, CG40228, kune, CG8245, Phyhd1, ens, Rop, RfC4, Ras64B, CG6933, CG32260, CG17145, Akh, lace, apolpp, Zyx, Ste:CG33246, CG14692, mor, dnc, Hel89B, Fcp3C, CG3939,
CG18508, Sik3, CG44435, CG44434, CG44433, CG42855, mus301, Haspin, Setx, His2B:CG33904, His2B:CG33898, His2B:CG33896, His2B:CG33894, His2B:CG33892, His2B:CG33890, aux, Gpo2, Drat, Cyt-b5, Sox14, PPP1R15, Manf, CG14879, CG18747, jing,
CG7460, sgll, Klp98A, CG5646, CG34384, CG31473, CG2993, CG10481, Art4, tbrd-1, TfIIA-S, Pomp, Pli, bocks, P58IPK, CG8312, CG33654, CG31191, Atpalpha, twr, lab, cyp33, agt, RpL18A, MESR4,
CG34194, CG1307, Ehbp1, Dark, Paip1, His4:CG33907, Zasp66, GAPsec, lectin-46Cb, Sam-S, Or46a, CrebB, CG18011, CG1648, CG12917, mthl14, E(bx), His1:CG33834, CG33309, RIOK2, GlnRS, CG11891, CG11889, CG11858, Kdsr,
Mitf, CG6966, sky, SREBP, Gyc76C, CG42637, CG4101, Tm1, CG8788, CG45218, CG44286, CG17486, sip1, Nepl4, ND-15, CG14006, CG13694, CG11149, CG11030, ball, SPARC, Lerp, IntS12, His2Av, colt,
HINT1, stw, scny, Ppat-Dpck, lola, Mlf, CG43101, GATAe, ZnT49B, CG8785, CG8778, CG8646, pkaap, crp, CG17329, TfAP-2, Nhe1, CG7017, Creld, Aldh-III, Tg, CG3635, Rh5, CG33308, CG10752,
hpo, Rep, Oseg6, CG16926, CG15120, CG1428, Ugt303B3, Ugt303B2, Ugt303B1, Spec2, RpL13A, CG31551, Dph4, san, ix, iotaTry, deltaTry, Gr47b, CG30025, CG13202, CG12384, CG10939, CG11360, Tis11, CkIalpha

Factor: tsu (tsunagi)
